Gene list: dacarbazine CTD 00005747
Species: Homo sapiens
Database: Enrichr library DSigDB
Set type: genes related to a drug: targets, kinase assay hits, perturbation signatures and literature links
Resource: http://tanlab.ucdenver.edu/DSigDB/DSigDBv1.0/

Genes (27):
APEX1, BIRC5, CASP3, CASP8, CD38, CD69, CLU, CXCL8, CYP1A1, CYP1A2, CYP2C19, CYP2C9, CYP2D6, CYP3A4, EPO, IFNA1, IFNA2, IRF1, MAP3K1, MAPK1, MAPK3, MCL1, MGMT, PAX8, SLC2A1,
TNFSF10, VEGFA
